# amino acid transmembrane export from vacuole

Organism: Aspergillus nidulans FGSC A4
Source: Gene Ontology annotations
Aspect: biological process
Evidence codes: IBA biological aspect of ancestor; IEA electronic annotation

The directed movement of amino acids out of the vacuole, across the vacuolar membrane.

Genes annotated directly (4):
- ANIA_02876 (uncharacterized protein): involved in, IBA; IEA
- atg22-2: involved in, IBA; IEA
- ANIA_05876 (MFS transporter): involved in, IBA
- atg22-1: involved in, IBA; IEA

Further genes annotated to more specific terms (5):
- ANIA_04477 (putative amino acid transporter)
- ANIA_04941 (PQ-loop repeat-containing protein)
- ANIA_05720 (PQ loop repeat-containing G-protein coupled receptor gprJ)
- ANIA_07766 (uncharacterized protein)
- ANIA_10166 (PQ-loop repeat-containing protein)

Identifier: GO:0032974
Synonyms: amino acid efflux from vacuole; vacuolar amino acid export
Parent terms: is a amino acid transmembrane transport; is a vacuolar transmembrane transport
Child terms with annotated genes: basic amino acid transmembrane export from vacuole (4); L-lysine transmembrane export from vacuole (1); L-histidine transmembrane export from vacuole (1); L-arginine transmembrane export from vacuole (1)
